Organism: Arabidopsis thaliana
Source: Gene Ontology annotations
Aspect: biological process
Evidence codes: IMP mutant phenotype

Genes annotated directly (1):
- AT3G26610 (Pectin lyase-like superfamily protein): acts upstream of or within, IMP PMID:24681615

GO term: flower phyllotactic patterning
The radial pattern formation process that results in the formation of floral organ primordia around a central axis in a flower primordium.
Identifier: GO:0060773
Parent terms: is a phyllotactic patterning
